serotonin receptor signaling pathway
Danio rerio, Gene Ontology annotations

The series of molecular signals generated as a consequence of a serotonin receptor binding to one of its physiological ligands.

Identifier: GO:0007210
Synonyms: serotonin receptor signalling pathway
Parent terms: is a signal transduction; part of cellular response to dopamine
Aspect: biological process
Evidence codes: IBA biological aspect of ancestor; IMP mutant phenotype

Genes annotated directly (3):
- nos1 (nitric oxide synthase 1 (neuronal)): acts upstream of or within, IMP PMID:28951000
- htr2aa (5-hydroxytryptamine receptor 2Aa): involved in, IBA
- htr2cl2 (5-hydroxytryptamine (serotonin) receptor 2C, G protein-coupled-like 2): involved in, IBA
